Organism: Homo sapiens
Source: Enrichr library BioPlex 2017
Set type: proteins that physically interact with the named protein or belong to its complex
Resource: http://bioplex.hms.harvard.edu/

Genes (10):
- BUB1 (BUB1 mitotic checkpoint serine/threonine kinase)
- PRIM2 (DNA primase subunit 2)
- LGALS3BP (galectin 3 binding protein)
- NUP98 (nucleoporin 98 and 96 precursor)
- PRIM1 (DNA primase subunit 1)
- ARHGAP22 (Rho GTPase activating protein 22)
- GYG2 (glycogenin 2)
- AGGF1 (angiogenic factor with G-patch and FHA domains 1)
- BUB1B (BUB1 mitotic checkpoint serine/threonine kinase B)
- FBXW7 (F-box and WD repeat domain containing 7)

Set: RAE1
